Organism: Macaca mulatta
Source: Gene Ontology annotations
Aspect: molecular function
Evidence codes: IBA biological aspect of ancestor; IEA electronic annotation; ISS sequence or structural similarity

Genes annotated directly (1):
- PTGIS: enables, IBA; IEA; ISS

GO term: prostaglandin-I synthase activity
Catalysis of the reaction: prostaglandin H(2) = prostaglandin I(2).
Identifier: GO:0008116
Parent terms: is a intramolecular oxidoreductase activity
